Disease: Turner syndrome
Species: Drosophila melanogaster
Database: Alliance of Genome Resources disease annotations
Description: A gonadal dysgenesis that is characterized by short stature and early loss of ovarian function resulting from ovarian hypofunction or premature ovarian failure and has material basis in one missing or structurally altered X chromosome.
Identifier: DOID:3491
Synonyms: Bonnevie Ullrich syndrome; Gonadal Dysgenesis, 45,X; gonadal dysgenesis - Turner; karyotype 45, X; Monosomy X; monosomy X syndrome
Parent terms: is a gonadal dysgenesis; is a congenital heart disease; is a syndrome; is a Sex Chromosome Disorders of Sex Development
Evidence codes: IEA electronic annotation

Associated genes (1):
- Hr96 (Hormone receptor-like in 96): implicated via orthology, IEA based on VDR (Hsa)
